Relations of Homo sapiens TMEM225 in curated interaction databases, through Pathway Commons

TMEM225 interacts with PPP1CA (IntAct/BioGRID) [PMID 19389623].